Disease: common cold
Species: Danio rerio
Database: Alliance of Genome Resources disease annotations
Description: An upper respiratory tract disease which involves inflammation of the mucous membranes of the nose, throat, eyes, and eustachian tubes with watery then purulent discharge. This is an acute contagious disease caused by rhinoviruses, human parainfluenza viruses, human respiratory syncytial virus, influenza viruses, adenoviruses, enteroviruses, or metapneumovirus.
Identifier: DOID:10459
Synonyms: acute coryza; acute nasopharyngitis; acute rhinitis; Acute viral rhinopharyngitis; Catarrh; Catarrhs
Parent terms: is a Enterovirus Infections; is a Respiratory Tract Infections; is a upper respiratory tract disease
Evidence codes: IEA electronic annotation

Associated genes (14):
- cxcl8b.3 (C-X-C motif chemokine ligand 8b, tandem duplicate 3): marker via orthology, IEA based on CXCL1 (Hsa), CXCL8 (Hsa)
- ifnphi2 (interferon phi 2): implicated via orthology, IEA based on IFNA2 (Hsa)
- il1b (interleukin 1, beta): marker via orthology, IEA based on IL1B (Hsa)
- alox5b.3 (arachidonate 5-lipoxygenase b, tandem duplicate 3): marker via orthology, IEA based on ALOX5 (Hsa)
- alox5a (arachidonate 5-lipoxygenase a): marker via orthology, IEA based on ALOX5 (Hsa)
- il10 (interleukin 10): implicated via orthology, IEA based on IL10 (Hsa)
- cxcl8a (C-X-C motif chemokine ligand 8a): marker via orthology, IEA based on CXCL8 (Hsa)
- cxcl8b.1 (C-X-C motif chemokine ligand 8b, tandem duplicate 1): marker via orthology, IEA based on CXCL8 (Hsa)
- il1fma (interleukin-1 family member A): implicated via orthology, IEA based on IL1RN (Hsa)
- ifnphi3 (interferon phi 3): implicated via orthology, IEA based on IFNA2 (Hsa)
- alox5b.2 (arachidonate 5-lipoxygenase b, tandem duplicate 2): marker via orthology, IEA based on ALOX5 (Hsa)
- alox5ap (arachidonate 5-lipoxygenase activating protein): marker via orthology, IEA based on ALOX5AP (Hsa)
- prdx5 (peroxiredoxin 5): marker via orthology, IEA based on PRDX5 (Hsa)
- alox5b.1 (arachidonate 5-lipoxygenase b, tandem duplicate 1): marker via orthology, IEA based on ALOX5 (Hsa)
